microRNA: hsa-miR-661
Species: Homo sapiens
Database: DIANA-TarBase v9

Targets supported by Luciferase Reporter Assay (2):
MGMT, MCL1
